Gene list: Decreased visual acuity, slowly progressive
Species: Homo sapiens
Database: Enrichr library DisGeNET
Set type: genes associated with a disease
Resource: https://www.disgenet.org

Genes (17):
MT-CO3, MT-ATP6, MT-ND4, NDUFS2, MT-ND6, RAX2, MT-ND2, BRAF, DNM1L, CTNNB1, MT-CO1, MT-ND1, MFN2, RP1L1, MT-CYB, MT-ND5, MT-ND4L
